Organism: Bos taurus
Source: Gene Ontology annotations
Aspect: biological process
Evidence codes: IBA biological aspect of ancestor; IEA electronic annotation; ISS sequence or structural similarity

Genes annotated directly (5):
- F2R (coagulation factor II thrombin receptor): involved in, ISS
- HES1 (hes family bHLH transcription factor 1): involved in, IEA; ISS
- IL10 (interleukin 10): involved in, IEA; IBA
- IL26 (interleukin 26): involved in, IBA; IEA
- LEP (leptin): involved in, IEA; ISS; IBA

Genes annotated directly: involved in, IEA (10):
- NOTCH1 (notch receptor 1)
- USP1 (ubiquitin specific peptidase 1)
- IL10RA (interleukin 10 receptor subunit alpha)
- EP300 (E1A binding protein p300)
- CYP1B1 (cytochrome P450 family 1 subfamily B member 1)
- CAMK2A (calcium/calmodulin dependent protein kinase II alpha)
- IL5 (interleukin 5)
- IL10RB (interleukin 10 receptor subunit beta)
- IL6 (interleukin 6)
- WDR48 (WD repeat domain 48)

Genes annotated directly: involved in, IBA (11):
CSF2RA, CSH2, GH1, GHR, IL7R, KIT, PRL, PRP1, PRP2, PRP3, PRP4

GO term: positive regulation of receptor signaling pathway via JAK-STAT
Any process that activates or increases the frequency, rate or extent of the JAK-STAT signaling pathway activity.
Identifier: GO:0046427
Synonyms: up regulation of JAK-STAT cascade; up-regulation of JAK-STAT cascade; upregulation of JAK-STAT cascade
Parent terms: is a regulation of receptor signaling pathway via JAK-STAT; is a positive regulation of receptor signaling pathway via STAT
Regulates: positively regulates cell surface receptor signaling pathway via JAK-STAT
